Organism: Homo sapiens
Source: MSigDB 2026.2.Hs, GO biological process

Members (58):
- IL12RB2 (interleukin 12 receptor subunit beta 2)
- ZBTB7B (zinc finger and BTB domain containing 7B)
- CCR2 (C-C motif chemokine receptor 2)
- HLA-DRB1 (major histocompatibility complex, class II, DR beta 1)
- HSPH1 (heat shock protein family H (Hsp110) member 1)
- SOCS5 (suppressor of cytokine signaling 5)
- CD86 (CD86 molecule)
- BRD2 (bromodomain containing 2)
- RARA (retinoic acid receptor alpha)
- LGALS9 (galectin 9)
- MALT1 (MALT1 paracaspase)
- OPA1 (OPA1 mitochondrial dynamin like GTPase)
- PRKCZ (protein kinase C zeta)
- TGFBR2 (transforming growth factor beta receptor 2)
- LILRB4 (leukocyte immunoglobulin like receptor B4)
- CBFB (core-binding factor subunit beta)
- ANXA1 (annexin A1)
- NFKBID (NFKB inhibitor delta)
- HLA-E (major histocompatibility complex, class I, E)
- IL23A (interleukin 23 subunit alpha)
- HLA-A (major histocompatibility complex, class I, A)
- CCL19 (C-C motif chemokine ligand 19)
- NKAP (NFKB activating protein)
- BRD4 (bromodomain containing 4)
- PNP (purine nucleoside phosphorylase)
- XCL1 (X-C motif chemokine ligand 1)
- KLHL25 (kelch like family member 25)
- CD55 (CD55 molecule (Cromer blood group))
- NFKBIZ (NFKB inhibitor zeta)
- IL18 (interleukin 18)
- MIR21 (microRNA 21)
- EBI3 (Epstein-Barr virus induced 3)
- FOXP3 (forkhead box P3)
- RASAL3 (RAS protein activator like 3)
- IL23R (interleukin 23 receptor)
- SOCS1 (suppressor of cytokine signaling 1)
- PRKCQ (protein kinase C theta)
- HLA-DRB3 (major histocompatibility complex, class II, DR beta 3)
- RUNX1 (RUNX family transcription factor 1)
- ZBTB16 (zinc finger and BTB domain containing 16)
- HLA-DRA (major histocompatibility complex, class II, DR alpha)
- CD160 (CD160 molecule)
- AP3B1 (adaptor related protein complex 3 subunit beta 1)
- RHOA (ras homolog family member A)
- GLI3 (GLI family zinc finger 3)
- CD81 (CD81 molecule)
- CD80 (CD80 molecule)
- NLRP3 (NLR family pyrin domain containing 3)
- IL12B (interleukin 12B)
- IHH (Indian hedgehog signaling molecule)
- SHH (sonic hedgehog signaling molecule)
- IL12A (interleukin 12A)
- TNFSF4 (TNF superfamily member 4)
- EP300 (EP300 lysine acetyltransferase)
- GPR65 (G protein-coupled receptor 65)
- IL12RB1 (interleukin 12 receptor subunit beta 1)
- RUNX3 (RUNX family transcription factor 3)
- NCKAP1L (NCK associated protein 1 like)

Set: GOBP_POSITIVE_REGULATION_OF_ALPHA_BETA_T_CELL_ACTIVATION
positive regulation of alpha-beta T cell activation
Exact source: GO:0046635
